Organism: Macaca mulatta
Source: Gene Ontology annotations
Aspect: biological process
Evidence codes: IEA electronic annotation

Genes annotated directly (2):
- GOLPH3 (golgi phosphoprotein 3): involved in, IEA
- LARP1 (La ribonucleoprotein 1, translational regulator): involved in, IEA

GO term: cellular response to rapamycin
Any process that results in a change in state or activity of a cell (in terms of movement, secretion, enzyme production, gene expression, etc.) as a result of a rapamycin stimulus.
Identifier: GO:0072752
Parent terms: is a cellular response to ether; is a cellular response to alcohol; is a response to rapamycin; is a cellular response to ketone; is a cellular response to nitrogen compound
